Factor: ZNF493 (zinc finger protein 493)
Species: Homo sapiens
Database: GTRD 20.06
Method: at least one ChIP-seq meta-cluster of the factor in the promoter, -1000 to +100 bp from the transcription start site

Bound genes (10):
- AC108142.1
- CPN2 (carboxypeptidase N subunit 2)
- ENSG00000177822
- ENSG00000254929
- NLE1 (notchless homolog 1)
- RND1 (Rho family GTPase 1)
- RRN3P1 (RRN3 pseudogene 1)
- STAT6 (signal transducer and activator of transcription 6)
- TENM3 (teneurin transmembrane protein 3)
- TTC1 (tetratricopeptide repeat domain 1)
